Gene list: PRKCA
Organism: Homo sapiens
Source: Harmonizome dataset PhosphoSitePlus Substrates of Kinases
Set type: kinase
Association: substrate-kinase associations from low-throughput or high-throughput phosphoproteomics data
Measurement: association by data aggregation
protein kinase C, alpha. Protein kinase C (PKC) is a family of serine- and threonine-specific protein kinases that can be activated by calcium and the second messenger diacylglycerol. PKC family members phosphorylate a wide variety of protein targets and are known to be involved in diverse cellular signaling pathways. PKC family members also serve as major receptors for phorbol esters, a class of tumor promoters. Each member of the PKC family has a specific expression profile and is believed to play a distinct role in cells. The protein encoded by this gene is one of the PKC family members. This kinase has been reported to play roles in many different cellular processes, such as cell adhesion, cell transformation, cell cycle checkpoint, and cell volume control. Knockout studies in mice suggest that this kinase may be a fundamental regulator of cardiac contractility and Ca(2+) handling in myocytes. [provided by RefSeq, Jul 2008] (NCBI Entrez Gene Database, 5578)
Link: http://www.ncbi.nlm.nih.gov/gene/5578

Genes (238):
TTN, PDLIM2, IKBKB, GRIK2, KCNAB2, MBD4, CREBBP, ATF2, NKX3-1, APLP2, CACNA1C, PLCB3, CD36, INSR, FBXW7, AICDA, TRPV5, NHERF1, MYH9, GRK7, TBXA2R, EZR, EGLN2, IL2RA, CD5,
PPARA, PRKD3, GNAZ, GSK3A, PEBP1, TACSTD2, RIGI, C5AR1, CFL1, TUBA1C, NLGN4X, TNNI3, CD34, NFE2L2, GSTA4, BCL2, GLRB, ADAM17, F11R, DTNB, JPH2, PRKD2, TRPV6, PA2G4, TP53,
PRKD1, ANXA2, MYOG, PIP5K1B, LRP1, CTNND1, PTPN12, ARHGDIA, KCNE3, CTPS1, ILK, NOXA1, RAF1, NCF4, DNM1, VIM, PTGIR, MAPT, NR2F6, RET, ERBB2, ESR1, GABRB3, CFTR, NMNAT1,
PLAU, PTPN6, KCNJ11, NR1I3, L1CAM, ACO1, HOXA9, GRID2, VASP, GRIA2, CYBA, CLDN7, ITGB1, NCOR1, BLVRA, RRAD, KCNA5, CREM, MYBPC1, OPRD1, DLX3, ITGB2, H2BC3, CORO1B, PTPN1,
RALBP1, THOC5, TRPM4, CHAT, BNC1, KCNC4, RGS7, CLDN4, RPS6KB2, KCNMA1, CD3G, KIT, MYL9, KCNJ4, MARCKS, VTN, FXYD1, EGFR, RORA, ARHGAP35, TP73, CFLAR, ENAH, EP300, NCF1,
GRIA1, PLD2, CYP1A1, CASR, RHO, APLP1, CD226, TGFBR1, NOS3, NR2C1, SPN, ELAVL1, PRKCE, PRKCA, PTPRA, TRAF2, CDKN2A, HSPB1, CYP3A4, AHR, F3, KCNH2, BEST1, SNAP25, PTPN11,
PPP1R14B, SLC6A4, EIF2S3, TAGLN, ROBO3, PLCG1, NPHS1, PPP2R5A, SLC29A1, CD44, MKLN1, CYTH2, SIK1, MMP2, DDI2, ARHGDIB, EWSR1, PRKG1, TRPC3, ADAP1, CDKN1A, APPL1, GSK3B, ADD2, IQGAP1,
LMNA, RALB, ANXA1, MET, EIF4G1, PDE3A, GSTP1, AQP4, ABCB1, HEXIM1, LCK, TMPO, NOX5, TRPV4, GRM7, SLC18A2, FSCN1, ITGB4, PRKCB, AFAP1, AQP1, HABP4, TDG, AKT1, PLEK,
RASSF1, GPSM2, H3C1, NR1H4, OCLN, GRK2, KRT20, TXN, DLG1, TRPV1, AR, TFRC, PPP1R14A, ADD1, KCNJ1, HRH1, MYBPC3, PEA15, DMBT1, IRS1, PPP1R1A, GMFB, CD4, TNNT2, ATP5F1C,
KIR3DL1, KCNJ13, SH2B1, BDKRB2, PITPNB, TOP1, EIF6, SRF, FRAT1, OPRM1, VDR, TAGLN2, PFKFB3
